GO term: peptidyl-hypusine biosynthetic process
Species: Xenopus laevis
Database: Gene Ontology annotations
Description: The modification of peptidyl-lysine to form hypusine, peptidyl-N6-(4-amino-2-hydroxybutyl)-L-lysine, an unusual amino acid synthesized post-translationally.
Identifier: GO:0008612
Synonyms: hypusine anabolism; hypusine anabolism from peptidyl-lysine; hypusine biosynthesis; hypusine biosynthetic process; hypusine biosynthetic process from peptidyl-lysine; hypusine formation
Parent terms: is a biosynthetic process; is a protein maturation
Aspect: biological process
Evidence codes: IEA electronic annotation; ISS sequence or structural similarity

Genes annotated directly (3):
- dhps.L (deoxyhypusine synthase L homeolog): acts upstream of or within, IEA
- dhps.S (deoxyhypusine synthase S homeolog): acts upstream of or within, IEA
- dohh.L (deoxyhypusine hydroxylase L homeolog): acts upstream of or within, IEA; ISS
